# Ocular Toxoplasmosis

Organism: Homo sapiens
Source: DisGeNET, all sources
Class: Disease or Syndrome

Score below 0.1, mostly text-mined (35):
- IL10 (interleukin 10)
- IL17A (interleukin 17A)
- IFNG (interferon gamma)
- ANXA1 (annexin A1)
- CCR5 (C-C motif chemokine receptor 5)
- CSF2 (colony stimulating factor 2)
- EMP1 (epithelial membrane protein 1)
- GEM (GTP binding protein overexpressed in skeletal muscle)
- HLA-B (major histocompatibility complex, class I, B)
- HLA-C (major histocompatibility complex, class I, C)
- IFNA1 (interferon alpha 1)
- IFNA13 (interferon alpha 13)
- IL1A (interleukin 1 alpha)
- IL1B (interleukin 1 beta)
- IL6 (interleukin 6)
- IL6ST (interleukin 6 cytokine family signal transducer)
- IL13 (interleukin 13)
- KIR2DL3 (killer cell immunoglobulin like receptor, two Ig domains and long cytoplasmic tail 3)
- KIR3DL1 (killer cell immunoglobulin like receptor, three Ig domains and long cytoplasmic tail 1)
- KIR3DS1 (killer cell immunoglobulin like receptor, three Ig domains and short cytoplasmic tail 1)
- LAMC2 (laminin subunit gamma 2)
- GNE (glucosamine (UDP-N-acetyl)-2-epimerase/N-acetylmannosamine kinase)
- PLXNA2 (plexin A2)
- PPIA (peptidylprolyl isomerase A)
- PSD (pleckstrin and Sec7 domain containing)
- TNF (tumor necrosis factor)
- IL27RA (interleukin 27 receptor subunit alpha)
- LRPPRC (leucine rich pentatricopeptide repeat containing)
- UHRF1 (ubiquitin like with PHD and ring finger domains 1)
- IL17D (interleukin 17D)
- TLR9 (toll like receptor 9)
- MYDGF (myeloid derived growth factor)
- NOD2 (nucleotide binding oligomerization domain containing 2)
- IL27 (interleukin 27)
- MICA (MHC class I polypeptide-related sequence A)

UMLS: C0040561
